SREBF2
Homo sapiens, Harmonizome dataset ChEA Transcription Factor Targets

sterol regulatory element binding transcription factor 2. This gene encodes a member of the a ubiquitously expressed transcription factor that controls cholesterol homeostasis by regulating transcription of sterol-regulated genes. The encoded protein contains a basic helix-loop-helix-leucine zipper (bHLH-Zip) domain and binds the sterol regulatory element 1 motif. Alternate splicing results in multiple transcript variants. [provided by RefSeq, Jul 2013] (NCBI Entrez Gene Database, 6721)

Link: http://www.ncbi.nlm.nih.gov/gene/6721
Set type: transcription factor
Association: target gene-transcription factor associations from low-throughput or high-throughput transcription factor functional studies
Measurement: association by data aggregation

Genes (966):
ABCA7, ABCB10, ABHD13, ABL1, ABRAXAS2, ACAP3, ACKR4, ACSS2, ACTR2, ACVR1B, ADAM18, ADAM7, ADARB1, ADCY1, ADCY5, ADIPOR2, AFTPH, AGBL2, AGO3, AGPAT5, AHSA2P, AIFM2, AIMP2, AIP, AK1,
ALDOC, ALKBH1, ANKRD10, ANKRD13B, ANKRD33, ANKRD40, ANKS3, AP4E1, AP5B1, APEH, APOF, ARF5, ARGLU1, ARHGAP12, ARHGAP9, ARHGEF7, ARHGEF9, ARID2, ARL2, ARSA, ASAP1, ASPA, ASPH, ASXL2, ATAD2,
ATF6B, ATG101, ATG2A, ATOH8, ATP11A, ATP13A2, ATP1A2, ATP5MK, ATP5PO, ATP6V1H, ATPAF2, AUP1, AVEN, AVP, AXIN1, B3GNT1, B3GNT2, B3GNT8, B4GALT7, BACC1, BAG6, BAHCC1, BAMBI, BANF1, BAZ2A,
BIRC2, BLOC1S1, BMI1, BNIP3L, BPIFA1, BPIFB2, BRD2, BRI3BP, BRMS1, BSND, BTBD16, C11orf24, C11orf68, C12orf56, C12orf57, C19orf25, C1D, C1GALT1, C1QB, C1QTNF4, C2CD4C, C5orf24, C7orf57, C8orf88, CA5A,
CA8, CABP7, CACNA1D, CADPS2, CALB2, CALCOCO2, CAMK2N2, CAMSAP3, CAPZA2, CARD14, CARS2, CASD1, CASTOR1, CATSPER3, CATSPERD, CAV1, CBX4, CCDC117, CCDC120, CCDC142, CCDC154, CCDC157, CCDC88A, CCL25, CCM2,
CCN1, CCNE2, CCNY, CCT3, CD52, CDC14A, CDC16, CDC42BPG, CDC6, CDH15, CDHR2, CDK4, CDK5, CDKN2D, CDNF, CEACAM1, CEACAM5, CENATAC, CEP41, CEP68, CERK, CERS5, CES4A, CFAP418, CFL1,
CHADL, CHAF1B, CHCHD7, CHD7, CHGA, CHKA, CHMP4C, CIBAR2, CIITA, CILP, CLCN1, CLDN25, CLHC1, CLIC3, CLOCK, CMTM8, CNIH2, CNKSR3, CNN2, CNOT9, CNP, COL18A1, COL4A1, COL4A2, COLEC12,
COMT, COQ10A, CORO1B, CORO6, COX6A1, COXFA4, CPEB4, CPED1, CPN2, CPNE3, CPNE7, CPT1A, CREB3L3, CREM, CSGALNACT1, CSNK2B, CTNNAL1, CTSF, CTXN1, CUL2, CUL4A, CX3CL1, CYB5D2, CYP8B1, CYRIB,
DAZAP2, DBNL, DCAF13, DCPH1, DCPS, DCUN1D2, DCUN1D5, DDN, DDX1, DDX19B, DDX41, DECR1, DEF6, DEF8, DENND10, DENND4C, DEPTOR, DERL1, DGCR2, DIP2C, DIPK1C, DLAT, DLL1, DNAJB1, DNAJB14,
DNAJC27, DNMT3A, DOCK6, DOLPP1, DPAGT1, DPM2, DPP3, DPY19L4, DRAP1, DRG1, DSCC1, DTNB, DUSP4, DXO, DYNC2H1, E2F1, EBAG9, EFCAB7, EFNB2, EFR3A, EHBP1, EHD1, EIF1AD, EIF3E, EIF4E1B,
EIF4ENIF1, EIF4G3, EIF5B, EIF6, ELAVL1, ELK4, ELMOD2, ELMOD3, ELOVL2, ENTREP3, ENY2, EPC1, EPPIN, ERFE, ERG28, ERH, ESCO1, ETAA1, EVI5L, EWSR1, EXOSC1, EXT1, EYA3, F11R, F13B,
FADS6, FAM110B, FAM110D, FAM151A, FAM171A1, FAM171B, FAM174C, FAM234A, FAM3C, FAM50B, FAM89B, FAM91A1, FANCL, FARP2, FAU, FBXO25, FBXO5, FCGR1A, FCHSD1, FEZF1, FGD2, FGF11, FGF18, FGF2, FGF4,
FIBP, FIGNL1, FIGNL2, FKBP2, FLII, FLVCR2, FNDC5, FOXP2, FRMD8, FZR1, GALNT16, GALNTL5, GAREM2, GART, GAS2L1, GAS6, GASK1A, GATA6, GCAT, GCGR, GCNT3, GDAP2, GDI2, GEM, GFRA4,
GGT7, GHR, GID4, GIGYF1, GJC1, GJD3, GLCCI1, GLS, GLYR1, GMFG, GMIP, GMNN, GNAT1, GNB1, GNB3, GOLM1, GPANK1, GPER1, GPR101, GPR17, GPR35, GPR85, GRB7, GREB1L, GRIN3B,
GRK2, GRTP1, GTPBP1, GUCY1B1, GXYLT1, H2AC20, H2AC21, H2AZ2, H2BC21, H3C3, HAPLN4, HDAC5, HECTD3, HES6, HES7, HIC1, HIC2, HIF1AN, HJURP, HNRNPAB, HOXA10, HOXA3, HOXB1, HOXD10, HOXD4,
HPS4, HS3ST3B1, HSD3B1, HSF4, HSPA14, HTR2B, HTRA2, HUS1, HYAL1, ICA1, ICAM5, ICOSLG, IDI1, IER2, IFNAR1, IGDCC4, IGFALS, IGFBP1, IL17RC, IL18, IL2, IL22RA2, IMPA1, IMPDH1, IMPDH2,
ING1, ING3, INPP5F, INSR, INTS15, INTS8, IRS2, ITFG2, ITGB2, ITLN1, JPT2, JSRP1, KAT7, KCP, KDM2A, KDM5C, KHDRBS3, KIAA0319, KIAA0753, KIF18B, KIF5B, KIFC1, KIFC2, KLC2, KLF2,
KLF6, KLF8, KLF9, KLHL40, KMT5A, KMT5B, KYAT1, LAMP1, LARP1, LARP4B, LAT2, LCTL, LGALSL, LGI4, LIG4, LIMK2, LMOD3, LOC152586, LONP1, LRP12, LRP5, LRRC26, LRRC3C, LRRC8A, LSM12,
LTBP3, LTBR, LY6G5B, LYN, LYPLA1, MAFA, MALAT1, MAP1LC3B, MAP2K2, MAP2K7, MAP3K2, MAP3K8, MAP4, MAP4K2, MCM9, MCOLN1, MCPH1, MDFIC, MED1, MED24, MEF2D, MEIS1, MET, MEX3D, MIB1,
MIB2, MIOS, MIR1224, MIR143, MIR145, MIR184, MIR195, MIR196B, MIR202, MIR337, MIR497, MIR665, MLEC, MNT, MORC2, MPG, MPP7, MPST, MRFAP1, MRPL12, MRPL15, MRPL49, MRPS24, MRS2, MTA3,
MTHFD1L, MTMR3, MTMR4, MTSS1, MUM1, MUS81, MYBPC3, MYL6, MYO1C, MYO1D, NAA30, NAA38, NAA80, NABP2, NACC1, NANP, NAXD, NDRG1, NDUFAF6, NDUFS7, NDUFV1, NEAT1, NECAB1, NEDD9, NEK8,
NEMP1, NF2, NFS1, NFYA, NHLRC1, NHP2, NLGN2, NLRC5, NME3, NMT2, NOD2, NOTUM, NPM1, NPRL3, NRF1, NRN1, NSMAF, NSMCE2, NT5C1B, NTAQ1, NUBP2, NUDCD1, NUDT22, NUFIP2, NXPE3,
OARD1, OAS3, OGDH, OGG1, ORC2, OSGIN2, OTUD6B, OTX1, OVOL1, PAIP2, PAN2, PANK2, PAPOLG, PATZ1, PAX2, PAXX, PC, PCDH1, PCID2, PCMTD1, PCYT2, PDCD11, PDCD7, PDCL2, PDE6C,
PDE6G, PDLIM4, PDP1, PEG10, PELI1, PENK, PER1, PFN3, PHETA1, PHF11, PHF20L1, PHF23, PHLDA3, PIANP, PIGC, PIGH, PIK3IP1, PISD, PITPNM1, PKD1, PKD1L3, PKD2L2, PKN1, PLA2G4D, PLAG1,
PLEC, PLEKHF2, PLET1, PLK4, PMS2, POLD2, POLDIP2, POLR1B, POLR1C, PON2, POT1, PPARA, PPHLN1, PPIA, PPL, PPM1B, PPM1K, PPM1L, PPP1CA, PPP1R14B, PPP1R9A, PPP2R5B, PPP2R5D, PPP3R1, PPP6R3,
PRICKLE1, PRKAR2A, PROC, PROKR2, PRPSAP1, PSMB3, PSME4, PSPC1, PSTPIP1, PTBP1, PTGES2, PTGIS, PTMS, PURB, PUSL1, PYCR1, RAB10, RAB12, RAB1A, RAB2A, RAB40C, RABIF, RAD21, RAD51, RAD54B,
RAET1E, RANBP3, RANBP6, RARG, RASA3, RASL12, RB1CC1, RBM4B, RCE1, RDH16, REL, RELA, REP15, RETSAT, REXO4, RGS3, RHBDD3, RHBDF2, RHBG, RHOA, RILP, RIMOC1, RIMS2, RIPK2, RLN2,
RMND1, RNF114, RNF139, RNF182, RNF19B, RNF215, RNF223, RNF41, RNU12, ROCK1, ROMO1, RPA2, RPA3, RPL28, RPL7L1, RPS20, RPS26, RPS27A, RPS6KB2, RPS6KL1, RPUSD2, RTN4, RUNX3, SAC3D1, SACK1H,
SAMD4B, SANBR, SAP30L, SARDH, SBNO1, SCAF11, SCAMP3, SCYL1, SDCBP, SDHAF3, SDR9C7, SEC14L2, SEC16B, SEM1, SEMA3B, SEMA3F, SEMA4C, SENP1, SERPINF2, SERTAD2, SETD2, SF1, SF3A1, SFTA2, SH3BGR,
SHFL, SIK3, SIPA1, SIRT7, SIT1, SLAMF7, SLC11A2, SLC12A3, SLC13A4, SLC17A9, SLC19A2, SLC20A1, SLC25A13, SLC25A32, SLC25A34, SLC25A41, SLC26A2, SLC26A6, SLC2A13, SLC33A2, SLC35C1, SLC35E3, SLC35E4, SLC35F3, SLC35G6,
SLC38A2, SLC38A8, SLC39A5, SLC39A9, SLC3A2, SLC43A1, SLC44A2, SLC44A3, SLC46A1, SLC4A1, SLC4A2, SLC51B, SLC9D1, SLIRP, SMARCD3, SMDT1, SMG1, SMO, SMPD4, SMPDL3B, SMTN, SNHG1, SNORA17A, SNORA17B, SNORA30,
SNORD42A, SNORD4A, SNORD7, SNORD72, SNRK, SNRPD1, SNX15, SNX32, SNX8, SON, SP1, SP100, SPATA2, SPATA32, SPATA45, SPATA46, SPATS2, SPMIP6, SPR, SPRED2, SPRN, SPSB3, SPTBN2, SQLE, SQOR,
SRCIN1, SREBF1, SRRD, SRSF3, SSTR3, ST3GAL1, ST3GAL4, STARD7, STK10, STPG3, STRA8, STX5, SUN3, SUV39H2, SWT1, SYBU, SYNE4, SYVN1, TAF2, TAF4, TAS2R3, TAS2R4, TBC1D10A, TBC1D10C, TBC1D14,
TBC1D31, TBX2, TCEA3, TCF25, TCTA, TDRP, TEP1, TERC, TET3, TFDP1, TGM7, TGS1, THOC5, TIMM44, TJAP1, TLCD1, TM6SF2, TM7SF2, TMEM106B, TMEM117, TMEM123, TMEM130, TMEM132A, TMEM132B, TMEM134,
TMEM151A, TMEM168, TMEM17, TMEM204, TMEM210, TMEM229A, TMEM248, TMEM63A, TMEM64, TMEM65, TMEM68, TMPRSS6, TMUB1, TNF, TNS2, TNS3, TNS4, TOP6BL, TOX, TP53, TP53INP1, TPSG1, TREML2, TREML4, TRIB1,
TRIM25, TRIM38, TRIM43, TRIM65, TRIM7, TRMT1, TRMT1L, TRMT61A, TRPS1, TRPT1, TSACC, TSC22D4, TSGA13, TSPAN12, TSPAN33, TSPOAP1, TSSK1B, TST, TTLL5, TTPA, TUBGCP3, TUG1, TWF1, TXNDC9, TXNRD2,
UBE2G1, UBE2H, UBN1, UBR3, UBR4, UBTD2, UGP2, UNC13D, UPF3A, UQCC3, UQCR10, URGCP, UROD, USP34, VAMP8, VMA12, VPS11, VPS51, VPS54, VRK2, VSNL1, WAC, WASHC5, WDFY2, WDR3,
WDR91, WHR1, WIPI2, WRAP53, WWP1, XBP1, YAP1, YIPF3, YIPF4, YKT6, YWHAG, ZBTB2, ZBTB32, ZBTB9, ZDHHC1, ZDHHC16, ZEB1, ZFAND2A, ZFAT, ZFR2, ZFTRAF1, ZFYVE27, ZHX1, ZHX2, ZMAT5,
ZMIZ2, ZMYM5, ZMYND11, ZNF239, ZNF433, ZNF438, ZNF445, ZNF454, ZNF740, ZNF775, ZNF791, ZNF800, ZNF827, ZNHIT2, ZNRD2, ZNRF4
